Organism: Homo sapiens
Source: Human Phenotype Ontology gene annotations

Genes with this phenotype in their diseases (1):
- ALB (albumin): congenital analbuminemia (OMIM:616000, 2/2)

Phenotype: Elevated circulating transferrin concentration
The concentration of transferrin in the blood circulation is above the upper limit of normal.
Identifier: HP:0032386
Synonyms: Elevated serotransferrin concentration; Elevated serotransferrin level; Elevated serotransferrin level in blood; Elevated transferrin level; Increased serotransferrin concentration; Increased serotransferrin level
Parent terms: is a Abnormal circulating transferrin concentration
